microRNA set: GO0060993 kidney morphogenesis
Species: Mus musculus
Database: miEAA, miRWalk GO mature

microRNAs (9):
mmu-miR-122-5p, mmu-miR-124-3p, mmu-miR-26a-5p, mmu-miR-30e-5p, mmu-miR-340-5p, mmu-miR-34b-5p, mmu-miR-362-5p, mmu-miR-375-3p, mmu-miR-425-5p
